# osteogenesis imperfecta type 18

Organism: Homo sapiens
Source: Rat Genome Database disease ontology annotations
Evidence codes: IAGP association of genotype and phenotype

An osteogenesis imperfecta characterized by congenital bowing of the long bones, wormian bones, blue sclerae, vertebral collapse, and multiple fractures in the first years of life that has material basis in homozygous or compound heterozygous mutation in TENT5A on chromosome 6q14.1.

Genes annotated directly (1):
- TENT5A (terminal nucleotidyltransferase 5A): IAGP from ClinVar; IAGP from OMIM; IAGP from ClinVar PMID:25741868; 1 more

Identifier: DOID:0111848
Synonyms: OI18; osteogenesis imperfecta type XVIII
Parent terms: is a autosomal recessive disease; is a osteogenesis imperfecta
